# progressive familial heart block type IB

Organism: Xenopus laevis
Source: Alliance of Genome Resources disease annotations
Evidence codes: IEA electronic annotation

A progressive familial heart block characterized by that has material basis in heterozygous mutation in the TRPM4 gene on chromosome 19q13.

Associated genes (2):
- trpm4.S (transient receptor potential cation channel, subfamily M, member 4 S homeolog): implicated via orthology, IEA based on TRPM4 (Hsa)
- trpm4.L (transient receptor potential cation channel, subfamily M, member 4 L homeolog): implicated via orthology, IEA based on TRPM4 (Hsa)

Identifier: DOID:0111076
Synonyms: PFHB1B; PFHBIB; progressive familial heart block type 1B
Parent terms: is a autosomal dominant disease; is a Progressive Familial Heart Block Type I
